# regulation of mitochondrial membrane potential

Organism: Danio rerio
Source: ZFIN single-gene phenotypes, by affected structure or process
Aspect: biological process

Any process that modulates the establishment or extent of the mitochondrial membrane potential, the electric potential existing across the mitochondrial membrane arising from charges in the membrane itself and from the charges present in the media on either side of the membrane.

Genes whose perturbation gives this phenotype (3):
- cln3 (CLN3 lysosomal/endosomal transmembrane protein, battenin): (disrupted) TL + MO1-cln3 ZDB-PUB-160622-4
- dmd (dystrophin): (disrupted) dmd<ta222a/ta222a> ZDB-PUB-210112-8
- pink1 (PTEN induced kinase 1): (decreased process quality) pink1<sh397/sh397> (AB) ZDB-PUB-190925-8

Identifier: GO:0051881
Parent terms: is a regulation of membrane potential
